# Golgi cis cisterna

Organism: Macaca mulatta
Source: Gene Ontology annotations
Aspect: cellular component
Evidence codes: IBA biological aspect of ancestor; IEA electronic annotation

The Golgi cisterna closest to the endoplasmic reticulum; the first processing compartment through which proteins pass after export from the ER.

Genes annotated directly (3):
- NECAB3 (N-terminal EF-hand calcium binding protein 3): located in, IEA | is active in, IBA
- SMPD3 (sphingomyelin phosphodiesterase 3): located in, IEA
- TMEM59 (transmembrane protein 59): located in, IEA

Genes annotated directly: is active in, IBA (16):
- A0A5F7ZAX7
- F7GDU5
- GBF1 (golgi brefeldin A resistant guanine nucleotide exchange factor 1)
- GOLGA2 (golgin A2)
- LOC100427840 (golgin subfamily A member 6C)
- LOC100430266 (golgin subfamily A member 8J)
- LOC114679463 (golgin subfamily A member 6C-like)
- LOC695266
- LOC698672 (golgin subfamily A member 8C)
- LOC706794 (golgin subfamily A member 6C-like)
- LOC707197 (golgin subfamily A member 6C)
- LOC713596 (golgin subfamily A member 6C)
- LOC715898 (golgin subfamily A member 6C)
- LOC716687 (golgin subfamily A member 6C)
- LOC720574 (golgin subfamily A member 8B-like)
- LOC722977 (golgin subfamily A member 8M)

Further genes annotated to more specific terms (2):
- SLC30A5 (solute carrier family 30 member 5)
- SLC30A7 (solute carrier family 30 member 7)

Identifier: GO:0000137
Synonyms: Golgi apparatus cis cisterna
Parent terms: is a Golgi cisterna
Child terms with annotated genes: Golgi cis cisterna membrane (2)
